GO term: histone H3K4me3 reader activity
Species: Mus musculus
Database: Gene Ontology annotations
Description: A histone reader that recognizes a histone H3 trimethylated at lysine 4.
Identifier: GO:0140002
Parent terms: is a histone H3 reader activity
Aspect: molecular function
Evidence codes: IBA biological aspect of ancestor; IDA direct assay; IEA electronic annotation; ISO sequence orthology; ISS sequence or structural similarity

Genes annotated directly (15):
- Chd8 (chromodomain helicase DNA binding protein 8): enables, ISS; IEA; ISO
- Cxxc1 (CXXC finger protein 1): enables, IDA PMID:30365547
- Morc3 (microrchidia 3): enables, ISS; IBA; IEA; ISO
- Phf19 (PHD finger protein 19): enables, IDA PMID:23104054
- Phf2 (PHD finger protein 2): enables, ISS; IEA; ISO
- Rag2 (recombination activating gene 2): enables, IDA PMID:18025461; IDA PMID:18033247
- Spin1 (spindlin 1): enables, ISS; IBA; IEA; ISO
- Spin2c (spindlin family, member 2C): enables, ISS; IBA; ISO
- Spin2d (spindlin family, member 2D): enables, IBA; ISO
- Spin2f (spindlin family, member 2F): enables, ISO
- Spin2g (spindlin family, member 2G): enables, IBA; ISO
- Spin4 (spindlin family, member 4): enables, ISS; IBA; IEA; ISO
- Taf3 (TATA-box binding protein associated factor 3): enables, IEA
- Zcwpw1 (zinc finger, CW type with PWWP domain 1): enables, IDA (occurs in spermatocyte; happens during meiotic prophase I; part of spermatogenesis; occurs in testis) PMID:31453335; IDA PMID:32352380; ISO
- Zcwpw2 (zinc finger, CW type with PWWP domain 2): enables, ISS; ISO

Genes annotated directly: enables, IBA; IEA; ISO (6):
- Ing1 (inhibitor of growth family, member 1)
- Ing2 (inhibitor of growth family, member 2)
- Ing3 (inhibitor of growth family, member 3)
- Ing4 (inhibitor of growth family, member 4)
- Ing5 (inhibitor of growth family, member 5)
- Morc4 (microrchidia 4)

Genes annotated directly: enables, IBA (20):
Gm20815, Gm20821, Gm20825, Gm20830, Gm20834, Gm20873, Gm20914, Gm20918, Gm21118, Gm21310, Gm21719, Gm21721, Gm21778, Gm21812, Gm21854, Gm21874, Gm28171, Gm29049, Spin2e, Ssty1

Genes annotated directly: enables, IEA; ISO (5):
Chd1 Kmt2e Phf8 Pygo1 Sgf29
